Organism: Homo sapiens
Source: Harmonizome
curated annotations of genes with biological processes

## protein K33-linked ubiquitination
A protein ubiquitination process in which a polymer of ubiquitin, formed by linkages between lysine residues at position 33 of the ubiquitin monomers, is added to a protein. (Gene Ontology, GO_1990390)
Genes: AREL1, KLHL20

## negative regulation of isoprenoid metabolic process
Any process that stops, prevents, or reduces the frequency, rate or extent of the chemical reactions and pathways involving isoprenoid. (Gene Ontology, GO_0045827)
Genes: AKR1C3, PRMT3

## negative regulation of leukocyte mediated immunity
Any process that stops, prevents, or reduces the frequency, rate, or extent of leukocyte mediated immunity. (Gene Ontology, GO_0002704)
Genes: JAK3

## xanthine metabolic process
The chemical reactions and pathways involving xanthine, 2,6-dihydroxypurine, a purine formed in the metabolic breakdown of guanine but not present in nucleic acids. (Gene Ontology, GO_0046110)
Genes: SORD

## pyrimidine ribonucleoside monophosphate biosynthetic process
The chemical reactions and pathways resulting in the formation of pyrimidine ribonucleoside monophosphate, a compound consisting of a pyrimidine base linked to a ribose sugar esterified with phosphate on the sugar. (Gene Ontology, GO_0009174)
Genes: UMPS

## regulation of exocyst assembly
Any process that modulates the frequency, rate or extent of exocyst assembly. (Gene Ontology, GO_0001928)
Genes: RALB

## axon choice point recognition
The recognition of molecules at a choice point by an axon growth cone; at a choice point the growth cone determines the direction of its future growth. (Gene Ontology, GO_0016198)
Genes: APP, GAP43, ROBO1, ROBO2, ROBO3

## forebrain neuron fate commitment
The process in which the developmental fate of a cell becomes restricted such that it will develop into a neuron that resides in the forebrain. (Gene Ontology, GO_0021877)
Genes: TBR1

## positive regulation of cardiac muscle contraction
Any process that increases the frequency, rate or extent of cardiac muscle contraction. (Gene Ontology, GO_0060452)
Genes: ADRA1D, CHGA, KCNQ1, NPPA, RGS2

## regulation of oligodendrocyte progenitor proliferation
Any process that modulates the frequency, rate or extent of oligodendrocyte progenitor proliferation. (Gene Ontology, GO_0070445)
Genes: LRP2, PTPRZ1, SIRT2

## CDP-choline pathway
The phosphatidylcholine biosynthetic process that begins with the phosphorylation of choline and ends with the combination of CDP-choline with diacylglycerol to form phosphatidylcholine. (Gene Ontology, GO_0006657)
Genes: CHKA, CHKB, CHPT1, PCYT1A, PCYT1B

## biotin import across plasma membrane
Genes: SLC27A1, SLC5A6

## positive regulation of nuclease activity
Any process that activates or increases the frequency, rate or extent of nuclease activity, the hydrolysis of ester linkages within nucleic acids. (Gene Ontology, GO_0032075)
Genes: HMGB2, HSPA1A, PCNA

## regulation of white fat cell proliferation
Any process that modulates the frequency, rate or extent of white fat cell proliferation. (Gene Ontology, GO_0070350)
Genes: VSTM2A

## negative regulation of monocyte activation
Genes: CD33, FN1, LILRB4

## N-terminal protein amino acid methylation
The methylation of the N-terminal amino acid of a protein. (Gene Ontology, GO_0006480)
Genes: NTMT2, NTMT1

## D-gluconate catabolic process
The chemical reactions and pathways resulting in the breakdown of D-gluconate, the anion of D-gluconic acid, the aldonic acid derived from glucose. (Gene Ontology, GO_0046177)
Genes: IDNK, PGD

## interleukin-17-mediated signaling pathway
Genes: IL17A, IL17F, IL17RA, TRAF3IP2

## hematopoietic stem cell migration
The orderly movement of a hematopoietic stem cell from one site to another. A hematopoietic stem cell is a cell from which all cells of the lymphoid and myeloid lineages develop, including blood cells and cells of the immune system. (Gene Ontology, GO_0035701)
Genes: BCL11B, GAS6, GPLD1, JAM2, JAM3

## protein N-linked glycosylation via arginine
Genes: KRTCAP2

## positive regulation of cGMP-mediated signaling
Genes: RUNDC3A

## microglia differentiation
Genes: APP, NRROS, TLR2

## uridine catabolic process
Genes: UPP1, UPP2

## semicircular canal morphogenesis
The process in which the anatomical structures of the semicircular canals are generated and organized. (Gene Ontology, GO_0048752)
Genes: HOXA1, TBX1

## 'de novo' cotranslational protein folding
The process of assisting in the correct noncovalent assembly of the ribosome-bound nascent chains of a multidomain protein whilst other parts of the protein are still being translated. (Gene Ontology, GO_0051083)
Genes: DNAJC2, HSPA14

## regulation of muscle tissue development
Any process that modulates the frequency, rate or extent of muscle tissue development. (Gene Ontology, GO_1901861)
Genes: CENPF, MEGF10, MTPN, TGFB1, TNN

## regulation of lymphocyte mediated immunity
Any process that modulates the frequency, rate, or extent of lymphocyte mediated immunity. (Gene Ontology, GO_0002706)
Genes: HLA-E

## primary adaptive immune response
Genes: BACH2

## intestinal motility
Genes: HTR4

## pyridoxal phosphate biosynthetic process
The chemical reactions and pathways resulting in the formation of pyridoxal phosphate, pyridoxal phosphorylated at the hydroxymethyl group of C-5, the active form of vitamin B6. (Gene Ontology, GO_0042823)
Genes: PDXK, PNPO


Collection: GO Biological Process Annotations 2023
